regulation of heart rate
Sus scrofa, Gene Ontology annotations

Any process that modulates the frequency or rate of heart contraction.

Identifier: GO:0002027
Synonyms: cardiac chronotropy; regulation of heart contraction rate; regulation of rate of heart contraction
Parent terms: is a regulation of heart contraction; is a regulation of biological quality
Child terms with annotated genes: negative regulation of heart rate (4); positive regulation of heart rate (12); regulation of heart rate by cardiac conduction (23)
Aspect: biological process
Evidence codes: IBA biological aspect of ancestor; IEA electronic annotation

Genes annotated directly (2):
- SCN10A (sodium voltage-gated channel alpha subunit 10): involved in, IBA; IEA
- SCN5A (sodium voltage-gated channel alpha subunit 5): involved in, IBA; IEA

Genes annotated directly: involved in, IEA (13):
- HCN4 (hyperpolarization activated cyclic nucleotide gated potassium channel 4)
- CDK5RAP1 (CDK5 regulatory subunit associated protein 1)
- RYR2 (ryanodine receptor 2)
- ANK2 (ankyrin 2)
- HRC (histidine rich calcium binding protein)
- EDNRB (endothelin receptor type B)
- CAV3 (caveolin 3)
- TMEM161B (transmembrane protein 161B)
- SLC1A1 (solute carrier family 1 member 1)
- KCNQ1 (potassium voltage-gated channel subfamily Q member 1)
- EDNRA (endothelin receptor type A)
- TNNI3K (TNNI3 interacting kinase)
- CASQ2 (calsequestrin 2)

Further genes annotated to more specific terms (32):
JUP EDN1 ACE KCNE5 SCN3B NPPA ADM2 CACNA2D1 TRPM4 CTNNA3 ADM5 GCH1 CACNA1C KCNE1 RNLS AKAP9 KCNJ2 EDN2 DSC2 SRI DSP SRC PKP2 ADM SCN1B
FKBP1B SCN2B KCNE4 ADRB1 KCNJ5 KCNE2 PLN
